some die during embryonic stage (part 1 of 4)
Drosophila melanogaster, FlyBase phenotype annotations (phenotypic class, or the anatomical structure affected)

A phenotype of a population that is the death of a significant proportion of animals in that population during the embryonic stage.

Identifier: FBcv:0002041
Parent terms: is a increased mortality during development
Child terms with annotated genes: majority die during embryonic stage (1180)
Aspect: phenotypic class

Genes whose perturbation gives this phenotype (1175):
- 14-3-3epsilon: 14-3-3ε<j2B10> (recessive) PMID:17660572; 14-3-3ε<ex4> (recessive) PMID:17660572; 14-3-3ε<PL00784> (germline clone, maternal effect, maternal effect) PMID:12802016
- 14-3-3zeta: 14-3-3ζ<12BL> (recessive) PMID:9292728; 14-3-3ζ<7BL> (recessive) PMID:9292728; 14-3-3ζ<P1375> (recessive) PMID:8938125; 1 more
- 2L-144-32: 2L-144-32<2L-144-32> (non-rescuable maternal effect, recessive)
- 2L-311-30: 2L-311-30<2L-311-30> (non-rescuable maternal effect, recessive)
- 2L-393-17: 2L-393-17<2L-393-17> (non-rescuable maternal effect, recessive)
- 3Cy(2)2: 3Cy(2)2<1> (recessive)
- 3L-200-14: 3L-200-14<3L-200-14> (non-rescuable maternal effect, recessive)
- 3L-211-27: 3L-211-27<3L-211-27> (non-rescuable maternal effect, recessive)
- 3R-196-22: 3R-196-22<3R-196-22> (non-rescuable maternal effect, recessive)
- 3R-31-22: 3R-31-22<3R-31-22> (non-rescuable maternal effect, recessive)
- 3R-35-29: 3R-35-29<3R-35-29> (maternal effect, recessive)
- 3R-64-22: 3R-64-22<3R-64-22> (non-rescuable maternal effect, recessive)
- 3R-64-33: 3R-64-33<3R-64-33> (non-rescuable maternal effect, recessive)
- 3R-66-38 (3R-66-38): 3R-66-38<3R-66-38> (non-rescuable maternal effect, recessive)
- 5-HT2A: 5-HT2A<M51> (recessive)
- ab: ab<26> PMID:15363393
- abd-A: abd-A<C51> (recessive) PMID:2575516; abd-A<C26> (recessive) PMID:1979297
- Abd-B::Dfd: Abd-B::Dfd<pDM30hs> PMID:1982923; Abd-B::Dfd<pDM30hs> PMID:8094700
- Abi (Abelson interacting protein): Abi<unspecified> (maternal effect, recessive) PMID:19675132
- Abl: Abl<1> (rescuable maternal effect) PMID:11756472; Abl<4> (rescuable maternal effect) PMID:11756472
- Ace: Ace<j50> (recessive) PMID:14507965
- Acer: Acer<k07704> PMID:12075344
- Acsl: Acsl<3> PMID:10732682; Acsl<2> PMID:10732682; Acsl<4> PMID:10732682; 1 more
- Actn: Actn<7> (recessive) PMID:3928431
- adp: adp<60> (maternal effect)
- AGO1: AGO1<k08121> (recessive) PMID:11318874
- AGO2: AGO2<414> PMID:16024657; AGO2<51B> PMID:16024657
- akirin: akirin<5> PMID:22396663; akirin<4> PMID:22396663; akirin<EP906> PMID:22396663
- Akt: Akt<1> (recessive, maternal effect, recessive) PMID:9601646
- al: al<ex> (recessive) PMID:9778507
- ali: ali<2L-314-8> (maternal effect, recessive) PMID:15166158
- alphaSnap: αSnap<l65> (recessive) PMID:15102912; αSnap<M3> (recessive) PMID:15102912; αSnap<I1> (recessive) PMID:15102912
- alphaTub67C: αTub67C<Tom-16d> (maternal effect) PMID:2499514; αTub67C<kav-18c> (maternal effect) PMID:2499514; αTub67C<Tom-3a> (dominant, maternal effect, maternal effect, cold sensitive) PMID:9490633; 6 more
- amd: amd<40> PMID:7729591; amd<37> PMID:7729591; amd<7> PMID:7729591; 2 more
- Ant2: Ant2<G0386> (recessive)
- Antp: Antp<hs.PHTA> PMID:1979525; Antp<hs.PHTA> (dominant, heat sensitive) PMID:3821869; Antp<hs.PHTA> (dominant, heat sensitive) PMID:1353440; 2 more
- Antp::Ubx: Antp::Ubx<UAU.hs> (recessive) PMID:8098307
- aop: aop<unspecified> (recessive); aop<EP2420> (recessive) PMID:14550529; aop<e2d> (recessive) PMID:8575295; 6 more
- aos (argos): aos<Δ7> (recessive) PMID:1606617; aos<p1e20> PMID:8026629
- AP-1mu: AP-1μ<SHE-11> PMID:21490149
- AP-2alpha: AP-2α<06694> PMID:16835270
- Apc2: Apc2<g10> PMID:22513088; Apc2<g10> PMID:22359584; Apc2<g10> PMID:21471006; 13 more
- ApepP: ApepP<MI01970> PMID:27287809
- aPKC: aPKC<psu69> (non-rescuable maternal effect, recessive) PMID:15166158; aPKC<psu265> (non-rescuable maternal effect, recessive) PMID:15166158; aPKC<psu141> (non-rescuable maternal effect, recessive) PMID:15166158; 1 more
- apt: apt<MY7919> (recessive); apt<MT287> (recessive) PMID:11438940
- Arl1: Arl1<1> (recessive) PMID:16882688
- arm: arm<4> PMID:2261639; arm<4> PMID:1879348; arm<#2> (heat sensitive) PMID:2261639; 20 more
- arr (arrow): arr<12-1> (recessive) PMID:8653793; arr<unspecified> (recessive); arr<4> (recessive) PMID:8653793; 2 more
- Asator: Asator<exc> (recessive) PMID:19890914
- AstCC: AstCC<EY06599> (recessive) PMID:19063967
- Asx: Asx<1> (recessive); Asx<unspecified> (recessive); Asx<1> (recessive) PMID:7915818; 1 more
- Atal: Atal<S13> (recessive) PMID:22817636
- Atg101: Atg101<6h> PMID:30760524
- Atpalpha: Atpα<DTS1R2> PMID:12598616; Atpα<DTS2R2> PMID:12598616; Atpα<DTS1R1> PMID:12598616; 8 more
- aub: aub<sting-3a> (recessive) PMID:9927466
- aux: aux<W1150X> PMID:16682530; aux<W328X> PMID:16682530
- Awh: Awh<63Ea-G14> (recessive) PMID:7789770
- Axn: Axn<αTub84B.Tag:FLAG> (maternal effect) PMID:18561909; Axn<ΔI.αTub84B.Tag:FLAG> (maternal effect) PMID:18561909; Axn<L447Q.αTub84B.Tag:FLAG> (maternal effect) PMID:19850033; 3 more
- barr: barr<k04912> (recessive) PMID:8978614; barr<k13903> (recessive) PMID:7789767; barr<k00310> (recessive) PMID:7789767; 10 more
- baz: baz<EH747> (recessive) PMID:8608920; baz<EH171> (recessive) PMID:8608920; baz<1> (recessive) PMID:28305278; 5 more
- bcd: bcd<6> (recessive) PMID:2509940; bcd<6> (recessive) PMID:7801127; bcd<+t8> PMID:24671768; 4 more
- bch: bch<1> (recessive)
- bek: bek<1> (non-rescuable maternal effect) PMID:15454535
- ben: ben<1> (recessive) PMID:19141674
- beta-Spec: β-Spec<G0108>; β-Spec<em15> (recessive) PMID:10791978; β-Spec<em21> (recessive) PMID:10791978; 2 more
- betaTub97EF: βTub97EF<MI06334> (cold sensitive) PMID:29084803; βTub97EF<MI06334> (heat sensitive) PMID:29084803
- Bgb: Bgb<D> (recessive) PMID:11526071; Bgb<9> (recessive) PMID:11526071
- bib: bib<5> (recessive) PMID:28305500; bib<6> (recessive) PMID:28305500; bib<2> (recessive) PMID:28305500; 5 more
- bic: bic<vr22P3> (recessive); bic<vr22P3> (recessive) PMID:10631177
- BicC: BicC<5> (maternal effect, partially) PMID:12538512
- BicD: BicD<D> PMID:15077115
- bie: bie<RO64> (recessive) PMID:2492966; bie<2> (recessive) PMID:2492966; bie<3> (recessive) PMID:2492966
- BigH1: BigH1<HBB> (cold sensitive) PMID:32710625
- Blm: Blm<N1> (maternal effect) PMID:17507683; Blm<N4> (partially) PMID:17507683; Blm<N2> (partially) PMID:17507683; 1 more
- blow: blow<1>; blow<2>
- bly: bly<2> (recessive) PMID:8608920; bly<1> (recessive) PMID:8608920
- bmm: bmm<1> (recessive, maternal effect, recessive) PMID:16054079
- bop (brontops): bop<2L-370-1> (non-rescuable maternal effect, recessive); bop<2L-261-5> (non-rescuable maternal effect, recessive)
- borr: borr<E133> PMID:16224046
- bot: bot<QI> (rescuable maternal effect) PMID:2492966
- bou: bou<6Ea-2> (recessive) PMID:2499512; bou<6Ea-2> PMID:19502482
- bowl: bowl<5> (recessive) PMID:8670819; bowl<3> (recessive) PMID:8670819; bowl<2> (recessive) PMID:8670819; 1 more
- brat: brat<2L-257-19> (maternal effect, recessive) PMID:15166158; brat<2L-192-9> (maternal effect, recessive) PMID:15166158; brat<2L-150-11> (maternal effect, recessive) PMID:15166158; 3 more
- brh: brh<unspecified> (recessive)
- brk: brk<XAX4> (recessive) PMID:10052457; brk<3M> PMID:24086079; brk<Δ3RGM> PMID:24086079; 5 more
- brm: brm<E6S8> (recessive) PMID:15454540; brm<25S14> (recessive) PMID:15454540
- Brr2: Brr2<I24> (recessive) PMID:8601490
- bru1: bru1<QB> (maternal effect, partially) PMID:12538512
- Bsg: Bsg<δ265> (recessive) PMID:15928045; Bsg<ex64> (recessive) PMID:15928045
- bsk: bsk<unspecified> (recessive); bsk<2> PMID:8946916; bsk<1> PMID:8946916; 7 more
- bt: bt<CDa> (recessive) PMID:1359548; bt<D> (recessive) PMID:7844153; bt<2> (recessive) PMID:4208793; 6 more
- btd: btd<XG> PMID:8259212; btd<XA> PMID:8259212; btd<EH163b> (recessive) PMID:8608920; 1 more
- btdl: btdl<EH564> (recessive) PMID:8608920; btdl<EH763> (recessive) PMID:8608920
- Btk: Btk<k05610> (recessive) PMID:9660965; Btk<k00206> (recessive) PMID:11014822; Btk<k00206> (recessive) PMID:9660965
- btl: btl<LG19> (recessive) PMID:10767537; btl<LG18> (recessive) PMID:10767537; btl<S084401> (recessive) PMID:10767537; 1 more
- btn: btn<r3> (recessive) PMID:7821224
- bul (bulge): bul<28a1> (recessive) PMID:7498742; bul<6d7> (recessive) PMID:7498742; bul<23a1> (recessive) PMID:7498742
- bun: bun<00255> (rescuable maternal effect) PMID:8978055
- bves: bves<a.hs> (maternal effect, heat sensitive) PMID:17183463
- bwk: bwk<3R-103-30> (maternal effect, recessive) PMID:15166158; bwk<3R-103-30> (non-rescuable maternal effect, recessive)
- Ca-alpha1D: Ca-α1D<X7> (recessive) PMID:9539432; Ca-α1D<X10> (recessive) PMID:9539432; Ca-α1D<unspecified> (recessive) PMID:2123463
- cac: cac<L13> (recessive) PMID:2499512; cac<HC129> PMID:19820706; cac<20-3> PMID:19820706
- cact: cact<2R-39-39> (dominant, maternal effect, maternal effect); cact<2R-415-19> (dominant, maternal effect, maternal effect); cact<13> (maternal effect) PMID:8223244; 13 more
- CadN: CadN<M19> (recessive) PMID:9247265
- cal1: cal1<c03646> (recessive) PMID:20940262
- caly: caly<2> (maternal effect) PMID:17717194
- Cap-G: Cap-G<K5> (recessive) PMID:15514062; Cap-G<K4> (recessive) PMID:15514062
- capu: capu<2L-7-13> (non-rescuable maternal effect, recessive); capu<2L-192-35> (non-rescuable maternal effect, recessive); capu<2L-91-5> (non-rescuable maternal effect, recessive); 3 more
- cas: cas<39> (recessive) PMID:1339340; cas<78> (recessive) PMID:1339340; cas<Δ3> (recessive) PMID:1418995; 6 more
- casp: casp<c04227> (parental effect) PMID:39671304
- cau: cau<1> (recessive) PMID:8608920
- cav: cav<1> (recessive) PMID:21695246
- cbt: cbt<EP2237E28> (partially) PMID:16198331; cbt<EP2237E1> PMID:16198331; cbt<EP2237E1> PMID:21109026
- CDase: CDase<1> (recessive) PMID:18184565; CDase<slab-1> PMID:15356190; CDase<slab-2> PMID:15356190
- Cdc42: Cdc42<2> (non-rescuable maternal effect) PMID:23250210
- Cdk1: Cdk1<D57> (maternal effect) PMID:8405984; Cdk1<E51Q> (recessive) PMID:11234018
- Cdk4: Cdk4<05428> (maternal effect) PMID:8978055
- Cds: Cds<GS8005> PMID:24603715
- Ced-12: Ced-12<19F3> (germline clone) PMID:18163987; Ced-12<KO> (germline clone) PMID:21283588
- Cen: Cen<f04787> PMID:33196763
- Cenp-C: Cenp-C<prl41> (recessive) PMID:16140985; Cenp-C<IR35> (recessive) PMID:16140985
- Cf2: Cf2<s.hs> (non-rescuable maternal effect) PMID:11389437
- CG44249: miso<null> (recessive, maternal effect, recessive) PMID:40169226
- CG6066: Nkap<1> PMID:38059855
- cgd: cgd<EH464> (recessive) PMID:8608920; cgd<EH153> (recessive) PMID:8608920
- cha: cha<HB> (recessive, maternal effect, recessive) PMID:2492966
- ChAT (Choline acetyltransferase): ChAT<l13> (recessive) PMID:7751926; ChAT<ts1> (heat sensitive) PMID:28305993
- chb: chb<S068607> (recessive, maternal effect, recessive) PMID:10747094; chb<v40> (recessive) PMID:10899121
- Chc: Chc<1> PMID:8375651; Chc<3> PMID:8375651; Chc<2> PMID:8375651
- Chd1: Chd1<unspecified> (recessive) PMID:17717186
- chec: chec<1> (recessive)
- Chi: Chi<g96.1> (recessive) PMID:10688916
- chic: chic<221> PMID:20410372
- chinmo: chinmo<1> PMID:35377802
- chn: chn<k04218> (recessive) PMID:7789767; chn<1> PMID:16763555
- Chro: Chro<71> PMID:16723739; Chro<612> PMID:16723739; Chro<8c> PMID:17540360
- ci: ci<Ce-r1> (recessive) PMID:2384212; ci<D>; ci<Ce-2> (recessive) PMID:2384212; 7 more
- CIAPIN1: Ciapin1<del47> (recessive) PMID:10673509
- cic: cic<fet-U6> (maternal effect, recessive, somatic clone) PMID:11714680; cic<fet-E11> (maternal effect, recessive, somatic clone) PMID:11714680; cic<D49> (recessive) PMID:28306003
- cid: cid<T21-3> PMID:16839185; cid<T11-2> PMID:16839185
- cin: cin<1> (rescuable maternal effect) PMID:10394904; cin<3> (rescuable maternal effect) PMID:405273
- ck: ck<13> (recessive) PMID:15579689
- Cks30A: Cks30A<HG24> (recessive) PMID:2492966; Cks30A<RA74> (recessive) PMID:2492966
- Claspin: Claspin<aq4> (maternal effect) PMID:22796626; Claspin<aq5> (maternal effect) PMID:22796626; Claspin<279> (maternal effect) PMID:22796626; 1 more
- cnc: cnc<03921> (recessive) PMID:8978055; cnc<VL70> (recessive) PMID:7867505; cnc<05561> (recessive) PMID:7867505; 1 more
- cni: cni<1> (recessive, maternal effect, recessive) PMID:7791898; cni<1> (recessive, maternal effect, recessive) PMID:7540118
- cnn: cnn<mfs1> (recessive, maternal effect, recessive) PMID:10357928; cnn<HK21> PMID:19528326; cnn<HK21> (recessive, maternal effect, recessive) PMID:2492966; 7 more
- cno: cno<unspecified> (recessive); cno<2> PMID:14504224; cno<R2> (germline clone) PMID:19596848
- Col4a1: Col4a1<b-9> (dominant, heat sensitive) PMID:22037604
- cold (coiled): cold<CPTI001277> PMID:21423573; cold<f05607> PMID:21423573; cold<f02290> PMID:21423573; 1 more
- cora: cora<13> (recessive) PMID:9843584; cora<4> (recessive) PMID:9843584; cora<2> (recessive) PMID:9843584; 7 more
- cort: cort<RH65> (recessive, maternal effect, recessive) PMID:10924478; cort<QW55> (recessive, maternal effect, recessive) PMID:2492966; cort<unspecified> (recessive, maternal effect, recessive); 1 more
- cos: cos<3> PMID:8307322; cos<2R-183-20> (maternal effect, recessive) PMID:15166158; cos<7> (rescuable maternal effect) PMID:3596008
- cpo: cpo<l1> (recessive) PMID:1644278
- cra: cra<unspecified> (recessive)
- crb (crumbs): crb<11A22> (recessive) PMID:2344615; crb<11A22> (recessive) PMID:8155580; crb<11A22> (recessive) PMID:28306104; 5 more
- CrebA: CrebA<rR3-4> (recessive) PMID:9178009; CrebA<rR7> (recessive) PMID:9178009
- cri: cri<1> (recessive) PMID:11973305
- crib: crib<PA> (recessive, maternal effect, recessive) PMID:2492966; crib<HD> (recessive, maternal effect, recessive) PMID:2492966; crib<RS> (recessive, maternal effect, recessive) PMID:2492966
- crn: crn<3> (recessive) PMID:6437900; crn<yok-EH328> (recessive) PMID:28306040; crn<4> (recessive) PMID:6437900; 5 more
- croc: croc<75-3> (recessive) PMID:7489720; croc<5F59> (recessive) PMID:7489720; croc<UH> (recessive) PMID:7489720
- cst: cst<2R-68-34> (non-rescuable maternal effect, recessive); cst<2R-244-21> (non-rescuable maternal effect, recessive)
- csw: csw<lf> (recessive, maternal effect, recessive) PMID:11014820
- ct: ct<kf-3> (recessive) PMID:2499512; ct<C145> (recessive) PMID:28306040; ct<L1> (recessive) PMID:8913756; 2 more
- cta: cta<5> PMID:1899050; cta<5> (recessive, maternal effect, recessive) PMID:2492966; cta<3> (recessive, maternal effect, recessive) PMID:2492966; 3 more
- ctl (coatless): ctl<1> (recessive) PMID:8608920
- ctp: ctp<exc3> (recessive) PMID:8628263; ctp<G0089>; ctp<exc6> (recessive) PMID:8628263
- Cul3 (Cullin 3): Cul3<gft6> (recessive) PMID:2123463; Cul3<gft2> (recessive) PMID:2123463; Cul3<gft5> (recessive) PMID:2123463; 4 more
- cv-c: cv-c<06951> PMID:15843408; cv-c<2> PMID:15843408; cv-c<5> PMID:15843408; 10 more
- CycA: CycA<S052118> (recessive) PMID:9409832; CycA<S144905> (recessive) PMID:9409832; CycA<S003302a> (recessive) PMID:9409832; 6 more
- CycE: CycE<5> (recessive) PMID:2123463; CycE<unspecified> (recessive) PMID:2123463; CycE<1> (recessive) PMID:2123463; 5 more
- Cyp6g2 (Cytochrome P450 6g2): Cyp6g2<KO> PMID:38741075
- cype: cype<1R5.7> (recessive) PMID:11514451; cype<1R9.1> (recessive) PMID:11514451; cype<1R4.5> (recessive) PMID:11514451; 4 more
- cyst (cysts): cyst<1> (maternal effect) PMID:31409654
- D: D<96> (recessive) PMID:8951062; D<87> (recessive) PMID:8951062; D<r72> (recessive)
- da: da<unspecified> (maternal effect, recessive) PMID:7729677; da<IIP106> PMID:28305666; da<KX15.1> PMID:28305666; 4 more
- dah: dah<30> (maternal effect) PMID:8769417; dah<36> (maternal effect) PMID:8769417
- dalm2: dalm2<1> (recessive) PMID:9539434
- Dark: Dark<k11502> (recessive) PMID:12011068
- dc: dc<fs7-167> (maternal effect) PMID:9004486; dc<P58> (maternal effect) PMID:9004486
- Dcr-1: Dcr-1<Q1147X> (recessive) PMID:17320391
- Ddc: Ddc<7> (recessive) PMID:826448
- Ddx1: Ddx1<9W1> (recessive) PMID:8310297
- Deaf1: Deaf1<S10B> (non-rescuable maternal effect) PMID:12112874; Deaf1<k3> (non-rescuable maternal effect) PMID:12112874
- Delta: Delta<X18> (recessive) PMID:28305500; Delta<KX13> PMID:17246393; Delta<6B> (recessive, heat sensitive) PMID:28305500; 80 more
- deltaCOP: δCOP<G0450>; δCOP<G0051>
- Dfd: Dfd<16> (recessive) PMID:3109984; Dfd<11> (recessive) PMID:3109984; Dfd<15> (recessive) PMID:3109984; 9 more
- Dfd::Ubx: Dfd::Ubx<S1.hs> PMID:1350559; Dfd::Ubx<S5.hs> PMID:1350559; Dfd::Ubx<S3.hs> PMID:1350559
- dgrn: dgrn<DK> (maternal effect) PMID:21486924
- Dhc64C: Dhc64C<6-10> PMID:20810883; Dhc64C<4-19> PMID:20810883; Dhc64C<6-8> (recessive, maternal effect, recessive) PMID:10444068; 5 more
- dhd: dhd<P8> (recessive, maternal effect, recessive) PMID:7516301; dhd<J5> (recessive, maternal effect, recessive) PMID:7516301; dhd<P2> (recessive, maternal effect, recessive) PMID:7516301
- Diap1: Diap1<5> PMID:10481910
- dib: dib<1> (recessive) PMID:1916243; dib<unspecified> (recessive)
- didum: didum<219> (non-rescuable maternal effect, recessive); didum<154> (maternal effect, recessive); didum<unspecified> (maternal effect, recessive) PMID:15166158; 4 more
- dl: dl<2L-136-13> (non-rescuable maternal effect, recessive); dl<2L-294-9> (non-rescuable maternal effect, recessive); dl<2L-291-17> (non-rescuable maternal effect, recessive); 13 more
- dlg1: dlg1<sw> (maternal effect) PMID:8830775
- Dll: Dll<unspecified> (recessive); Dll<11> (recessive) PMID:28305467; Dll<15> (recessive) PMID:28305467; 1 more
- dop: dop<1> (recessive, maternal effect, recessive) PMID:21253006; dop<46> (maternal effect) PMID:16934003; dop<1> (maternal effect) PMID:16934003
- Dora: Dora<A> (maternal effect) PMID:36150386; Dora<A> PMID:35940847
- dpn: dpn<1> PMID:1427077
- dpp (decapentaplegic): dpp<H46> PMID:2120113; dpp<H91> PMID:8852848; dpp<H94> PMID:8852848; 35 more
- Dr: Dr<Mio> (recessive) PMID:8078468; Dr<lacZ-Δ89> (recessive) PMID:9272951; Dr<1> (recessive) PMID:8078468; 7 more
- drg: drg<1> (recessive, maternal effect, recessive) PMID:2492966
- Drice (Death related ICE-like caspase): Drice<17> PMID:16645642
- Dronc: Dronc<I29> (rescuable maternal effect) PMID:15800001
- Drp1: Drp1<D46> (recessive) PMID:8001779
- dsh: dsh<6> (recessive) PMID:8575310; dsh<3> (recessive) PMID:8887313
- Dsor1: Dsor1<Y149C> PMID:36706752; Dsor1<F72S> PMID:36706752; Dsor1<LH110> (recessive) PMID:9224721
- dsp: dsp<EH654> (recessive) PMID:8608920
- dup (double parked): dup<a1> (recessive); dup<a2> (recessive); dup<a3> (recessive); 1 more
- E(br)121: E(br)121<Ebr121> (recessive) PMID:14668390
- E(br)72: E(br)72<Ebr72> (recessive) PMID:14668390
- E(ro<DOM>)1777: E(ro<DOM>)1777<1777> (recessive) PMID:11063695; E(ro<DOM>)1777<2586> (recessive) PMID:11063695
- E(ro[DOM])1065: E(ro<DOM>)1065<1065> (recessive) PMID:11063695; E(ro<DOM>)1065<1483> (recessive) PMID:11063695
- E(ro[DOM])50: E(ro<DOM>)50<1766> (recessive) PMID:11063695; E(ro<DOM>)50<50> (recessive) PMID:11063695
- E(spl)m8-HLH: E(spl)m8-HLH<r26> (neurogenic phenotype) PMID:3145200; E(spl)m8-HLH<rv2> (recessive) PMID:28305500; E(spl)m8-HLH<rv1> (recessive) PMID:28305500; 2 more
- e(y)3: e(y)3<EMSl> (recessive) PMID:15616585; e(y)3<EMSl> (recessive) PMID:18299390
- E(z): E(z)<61> (heat sensitive) PMID:2511424
- ea: ea<161.13> (recessive) PMID:9258679; ea<D7> (maternal effect) PMID:2499514; ea<D8> (maternal effect) PMID:2499514; 4 more
- Eaat1: Eaat1<SM2> PMID:31318331
- eay (early): eay<3> (recessive) PMID:2492966; eay<5> (recessive) PMID:2492966; eay<7> (recessive) PMID:2492966; 4 more
- ebi: ebi<E4> (recessive) PMID:10215623
- EC1608: EC1608<EC1608> PMID:16507586
- EC1650: EC1650<EC1650> PMID:16507586
- EC201: EC201<EC201> PMID:16507586
- EC2364: EC2364<EC2364> PMID:16507586
- EC2374: EC2374<EC2374> PMID:16507586
- EC2388: EC2388<EC2388> PMID:16507586
- EC2394: EC2394<EC2394> PMID:16507586
- EC2519: EC2519<EC2519> PMID:16507586
- EC282: EC282<EC282> PMID:16507586
- EC3959: EC3959<EC3959> PMID:16507586
- EC4056: EC4056<EC4056> PMID:16507586
- EC549: EC549<EC549> PMID:16507586
- ecd: ecd<3D> (dominant, maternal effect, maternal effect) PMID:8293578; ecd<1> (heat sensitive) PMID:12958367
- EcR: EcR<M554fs> PMID:20093179; EcR<E261st> (recessive) PMID:9413987; EcR<GAL4::LBD.hs> (heat sensitive) PMID:12958367; 15 more
- ed: ed<1X5> PMID:16858411; ed<2B8> (recessive) PMID:14623819
- EDTP: EDTP<Δ> PMID:16428301
- eff: eff<mer4> (recessive) PMID:11732091; eff<Δ73A> (recessive) PMID:9106658
- Egfr: Egfr<f7> (recessive, heat sensitive) PMID:8070664; Egfr<unspecified> (non-rescuable maternal effect) PMID:11389437; Egfr<f40> PMID:1551482; 109 more
- eIF2beta: eIF2β<1>; eIF2β<2>
- eIF4A: eIF4A<YE9> (recessive) PMID:15972466
- eIF4E1: eIF4E1<67Af> (recessive) PMID:15496524
- eIF4EHP: eIF4EHP<CP53> (maternal effect) PMID:15882623
- Eip78C: Eip78C<8h> (maternal effect) PMID:25624267
- elav: elav<2> PMID:3926976; elav<8> (recessive) PMID:2499512; elav<A>; 6 more
- emc: emc<S009426> (recessive) PMID:9409832; emc<1> PMID:28305769; emc<11> PMID:28305769; 4 more
- ems: ems<unspecified> (recessive)
- en: en<48> (recessive) PMID:7809104; en<unspecified> (recessive); en<63> (recessive) PMID:7809104; 18 more
- en(lz)Y (en(lz)Y): en(lz)Y<Y> (recessive) PMID:11526071
- en::ftz: en::ftz<EFEΔ46.hs> (recessive) PMID:9566899; en::ftz<EFEΔ6.hs> (recessive) PMID:9566899; en::ftz<EFE.hs> (recessive) PMID:9566899; 3 more
- en::ftz::Mmus\En1: en::ftz::Mmus\En1<EFE.Meh1.hs> (recessive) PMID:9566899
- ena: ena<210> (recessive) PMID:7535279; ena<GC8> (recessive) PMID:7535279; ena<GC3> (recessive) PMID:7535279; 6 more
- erratic: erratic<1> (recessive, maternal effect, recessive) PMID:2492966
- esc (extra sexcombs): esc<6> (recessive) PMID:1350533; esc<2> (recessive) PMID:9343430
- esg (escargot): esg<35Ce-3> (recessive) PMID:7958894; esg<unspecified> (recessive) PMID:2123463; esg<05729> (recessive) PMID:7958894
- Etf-QO (Electron transfer flavoprotein-ubiquinone oxidoreductase): Etf-QO<1104> PMID:8056304; Etf-QO<2757> PMID:8056304; Etf-QO<1565> PMID:8056304; 3 more
- eve: eve<ΔS2E> PMID:15757364; eve<unspecified> (recessive)
- ewg: ewg<4> (recessive) PMID:8565844; ewg<4> (recessive) PMID:2496301; ewg<10> (recessive) PMID:2496301; 12 more
- exd: exd<unspecified> (recessive); exd<1> (recessive) PMID:8582279; exd<1> (recessive) PMID:9832527; 9 more
- exu: exu<2> (maternal effect) PMID:1756733; exu<1> (maternal effect) PMID:1756733; exu<3> (maternal effect) PMID:1756733; 8 more
- eya: eya<unspecified> (recessive); eya<D1> (recessive) PMID:9527880; eya<Z283> (recessive) PMID:9527880; 1 more
- faf: faf<FO8> (recessive, maternal effect, recessive) PMID:11151297
- fand: fand<k04221> (recessive) PMID:9927461; fand<unspecified> (recessive)
- fcl: fcl<1> (recessive) PMID:9292728; fcl<1> (recessive) PMID:8093714; fcl<1> (recessive) PMID:8608920; 3 more
- FER: FER<gof> PMID:16831834
- Fer1HCH (Ferritin 1 heavy chain homologue): Fer1HCH<00451> PMID:26192321
- Fer2LCH: Fer2LCH<00035> PMID:26192321
- Fkbp59: Fkbp59<k09010> (recessive) PMID:10767531; Fkbp59<k00424> (recessive) PMID:7789767
- fkh (fork head): fkh<4> (recessive) PMID:28305430; fkh<2> (recessive) PMID:28305430; fkh<unspecified> (recessive); 5 more
- fliI: fliI<14> (rescuable maternal effect) PMID:8834811
- fliK (flightless K): fliK<8> (recessive) PMID:2499512
- flz: flz<unspecified> (recessive); flz<9> PMID:10732682; flz<11> PMID:10732682; 2 more
- Fmr1: Fmr1<3> (maternal effect) PMID:20463240
- fog: fog<4> (recessive) PMID:8137424; fog<4> (recessive) PMID:28306040; fog<4> (recessive); 1 more
- foi: foi<O1-41> (rescuable maternal effect) PMID:15464587; foi<B1-089> (rescuable maternal effect) PMID:15464587; foi<unspecified> PMID:12702650
- fra: fra<1> (recessive) PMID:8861904
- frc (fringe connection): frc<R29> (recessive) PMID:11533661; frc<02619> (rescuable maternal effect) PMID:8978055
- frh: frh<1> (recessive) PMID:2492966; frh<5> (recessive) PMID:2492966; frh<6> (recessive) PMID:2492966; 3 more
- fry: fry<1> PMID:38479391
- fs(1)11-1505: fs(1)11-1505<11-1505> (recessive, maternal effect, recessive) PMID:405273
- fs(1)A457: fs(1)A457<1> (recessive, maternal effect, recessive) PMID:405273
- fs(1)h: fs(1)h<G0093>; fs(1)h<PE> PMID:18264999; fs(1)h<6> (rescuable maternal effect) PMID:405273; 4 more
- fs(1)K10: fs(1)K10<4> (recessive, maternal effect, recessive) PMID:405273; fs(1)K10<13-534> (recessive, maternal effect, recessive) PMID:405273; fs(1)K10<13-1121> (recessive, maternal effect, recessive) PMID:405273; 3 more
- fs(1)M11: fs(1)M11<1> (recessive, maternal effect, recessive) PMID:405273
- fs(1)M13: fs(1)M13<2> (recessive, maternal effect, recessive) PMID:405273; fs(1)M13<3> (recessive, maternal effect, recessive) PMID:405273; fs(1)M13<1> (recessive, maternal effect, recessive) PMID:405273; 2 more
- fs(1)M15: fs(1)M15<2> (rescuable maternal effect) PMID:405273; fs(1)M15<1> (rescuable maternal effect) PMID:405273
- fs(1)M17: fs(1)M17<1> (recessive, maternal effect, recessive) PMID:405273
- fs(1)M20: fs(1)M20<1> (recessive, maternal effect, recessive) PMID:405273; fs(1)M20<2> (recessive, maternal effect, recessive) PMID:405273
- fs(1)M21: fs(1)M21<1> (rescuable maternal effect) PMID:405273
- fs(1)M24: fs(1)M24<3> (recessive, maternal effect, recessive) PMID:405273; fs(1)M24<1> (recessive, maternal effect, recessive) PMID:405273; fs(1)M24<2> (recessive, maternal effect, recessive) PMID:405273
- fs(1)M27: fs(1)M27<1> (rescuable maternal effect) PMID:405273
- fs(1)M28: fs(1)M28<1> (rescuable maternal effect) PMID:405273
- fs(1)M29: fs(1)M29<3> (rescuable maternal effect) PMID:405273; fs(1)M29<4> (rescuable maternal effect) PMID:405273; fs(1)M29<2> (rescuable maternal effect) PMID:405273; 3 more
